Organism: Homo sapiens
Source: Harmonizome dataset DrugBank Drug Targets
Set type: drug
Association: protein-drug associations by manual literature curation
Measurement: association by literature curation

Genes (7):
CYP3A7, HRH1, SLC22A1, SLC22A2, SLC6A2, SLC6A3, SLC6A4

Gene set: Chlorphenamine
A tertiary amino compound that is propylamine which is substituted at position 3 by a pyridin-2-yl group and a p-chlorophenyl group and in which the hydrogens attached to the nitrogen are replaced by methyl groups. A histamine H1 antagonist, it is used to relieve the symptoms of hay fever, rhinitis, urticaria, and asthma. (Chemical Entities of Biological Interest Ontology, CHEBI_52010)
Link: http://www.drugbank.ca/drugs/DB01114
